# Rvs161p-Rvs167p complex

Organism: Aspergillus nidulans FGSC A4
Source: Gene Ontology annotations
Aspect: cellular component
Evidence codes: IBA biological aspect of ancestor

A protein complex that is involved in endocytosis in the yeast S. cerevisiae.

Genes annotated directly (3):
- ANIA_08831 (amphiphysin-like protein RVS161): part of, IBA
- ANIA_07760 (BAR and SH3 domain-containing protein): part of, IBA
- ANIA_02516 (amphiphysin): part of, IBA

Identifier: GO:1990528
Parent terms: is a protein-containing complex
